Organism: Homo sapiens
Source: Harmonizome dataset GAD Gene-Disease Associations
Set type: disease
Association: gene-disease associations curated from genetic association studies
Measurement: genetic association by data aggregation from genome-wide association and other genetic association studies

Genes (75):
LRP1, F7, COMT, ITGA2, THBS1, ACE, F2, MTFP1, F12, CCL11, ICAM1, CYBA, ALOX5AP, ESR1, ALOX5, THBS2, CCR2, BDKRB2, HTR2A, LTA, ABCA1, CYP11B2, THBS4, SELP, IL6,
TFPI, PPARG, GAS6, TNFRSF1A, AGTR1, OLR1, WRN, CCR5, PTGS2, CYP2C9, THBD, APOE, CD40, MMP1, IRF5, MGP, CX3CR1, SERPINE1, AGT, LIPC, MTHFR, GP1BA, HFE, IRS1, MMP3,
SELE, NPPA, PON2, TNF, F5, MTR, NOS3, ENPP1, ADD1, PON1, GJA4, FGB, CETP, TLR4, ARHGAP35, ADRB2, LPL, F13A1, EGFR, ADRB3, PECAM1, ITGB3, IL1B, THPO, APOA1

Set: acute coronary syndrome;
A disorder characterized by signs and symptoms related to acute ischemia of the myocardium secondary to coronary artery disease. The clinical presentation covers a spectrum of heart diseases from unstable angina to myocardial infarction. (Experimental Factor Ontology, EFO_0005672)
